Organism: Drosophila melanogaster
Source: Gene Ontology annotations
Aspect: molecular function
Evidence codes: IDA direct assay

Genes annotated directly (3):
- Lcch3: enables, IDA PMID:7476913
- Grd (Glycine receptor): enables, IDA PMID:15148245
- Rdl (Resistant to dieldrin): enables, IDA PMID:24823815

GO term: GABA-gated chloride ion channel activity
Enables the transmembrane transfer of a chloride ion by a channel that opens when GABA has been bound by the channel complex or one of its constituent parts.
Identifier: GO:0022851
Parent terms: is a chloride channel activity; is a transmitter-gated monoatomic ion channel activity; is a ligand-gated monoatomic anion channel activity
